protein localization to heterochromatin (GO:0097355)
Homo sapiens, miEAA, GO Annotations indirect mature

microRNAs (90):
- hsa-miR-1-3p
- hsa-miR-10a-5p
- hsa-miR-10b-5p
- hsa-miR-125b-5p
- hsa-miR-1273h-5p
- hsa-miR-1288-5p
- hsa-miR-1304-5p
- hsa-miR-1305
- hsa-miR-149-3p
- hsa-miR-16-5p
- hsa-miR-1827
- hsa-miR-1910-3p
- hsa-miR-203a-3p
- hsa-miR-22-5p
- hsa-miR-30b-3p
- hsa-miR-30c-1-3p
- hsa-miR-30c-2-3p
- hsa-miR-3122
- hsa-miR-3182
- hsa-miR-335-3p
- hsa-miR-339-5p
- hsa-miR-34a-5p
- hsa-miR-3650
- hsa-miR-3671
- hsa-miR-3689a-3p
- hsa-miR-3689b-3p
- hsa-miR-3689c
- hsa-miR-377-5p
- hsa-miR-383-3p
- hsa-miR-3913-5p
- hsa-miR-3929
- hsa-miR-409-3p
- hsa-miR-425-3p
- hsa-miR-4421
- hsa-miR-4478
- hsa-miR-450a-1-3p
- hsa-miR-4514
- hsa-miR-4649-3p
- hsa-miR-4659a-3p
- hsa-miR-4659b-3p
- hsa-miR-4684-5p
- hsa-miR-4692
- hsa-miR-4722-5p
- hsa-miR-4728-5p
- hsa-miR-4742-3p
- hsa-miR-4768-3p
- hsa-miR-4790-3p
- hsa-miR-485-5p
- hsa-miR-490-3p
- hsa-miR-5193
- hsa-miR-548ac
- hsa-miR-548at-3p
- hsa-miR-548at-5p
- hsa-miR-548ay-3p
- hsa-miR-548bb-3p
- hsa-miR-548c-3p
- hsa-miR-548d-3p
- hsa-miR-548h-3p
- hsa-miR-548z
- hsa-miR-5694
- hsa-miR-5699-3p
- hsa-miR-593-3p
- hsa-miR-607
- hsa-miR-6086
- hsa-miR-6507-3p
- hsa-miR-6511a-5p
- hsa-miR-6513-5p
- hsa-miR-660-3p
- hsa-miR-665
- hsa-miR-671-3p
- hsa-miR-6732-3p
- hsa-miR-6746-5p
- hsa-miR-6765-5p
- hsa-miR-6771-5p
- hsa-miR-6779-5p
- hsa-miR-6780a-5p
- hsa-miR-6785-5p
- hsa-miR-6788-5p
- hsa-miR-6799-5p
- hsa-miR-6808-5p
- hsa-miR-6818-3p
- hsa-miR-6883-5p
- hsa-miR-6884-5p
- hsa-miR-6893-5p
- hsa-miR-6895-3p
- hsa-miR-7106-5p
- hsa-miR-7160-5p
- hsa-miR-7851-3p
- hsa-miR-887-5p
- hsa-miR-940
